Organism: Homo sapiens
Source: ChEA3 tissue library, urinary
Content: genes co-expressed with the factor in samples of this tissue

Co-expressed genes (300):
MEIS2, NR2F1, TMEM100, NCAM1, ZNF423, ROR2, BOC, HOXD10, NREP, COL9A1, CNTFR, DPP6, ITGA8, TTC28, TRIL, MFAP2, EFS, ROBO2, GDNF, NFATC4, CDH11, BMPER, EYA1, PKDCC, C1QTNF4,
UNC5C, GPX7, ST8SIA2, NR2F2, IL11RA, MEST, HOXC4, PEG3, DPP10, HOXC5, AFF3, SMARCD3, NPAS4, GPR173, FOXC2, PCDHGC3, LRRC4C, HOXA5, HOXC6, MEX3A, HOXD11, GPC3, C1QTNF3, ELAVL4, GLI1,
NNAT, HOXC10, PLEKHG2, RTL5, RSPO3, WT1, SOBP, NAALAD2, MDK, ALDH1A2, CLIP3, MAGED4B, ADAMTS10, IP6K2, LRFN5, SSBP3, KAT6B, LY6H, MEOX1, DCHS2, FBN3, CD248, CACHD1, TENM4, HOXD4,
DNMT3A, DLG4, GABBR1, LYPD1, ZNF135, ATAT1, COL21A1, UNCX, FBXL7, COL26A1, LUC7L, HMCN1, ZNF300, NOL4L, PCOLCE, ZNF516, PCDH18, TEAD2, ST6GAL2, SMO, DCHS1, PLPPR3, ADGRG2, PIANP, CDH20,
SIX2, CHRNA1, DENND5B, B4GALNT4, DCC, CNTN5, NOVA1, WASF3, AUTS2, AC009336.19, ZNF362, TBX22, GFRA2, SIX5, SHISA3, RP11-1212A22.4, CHRNA7, C1QTNF7, OLFML3, CPXM1, EVL, NTRK2, SYNGAP1, HOXA3, NDN,
C20orf96, C8orf89, ADGRA2, CCN4, SMAD9, UNC5B, PCDH15, CDH7, LRRC4B, PRRT2, ARGLU1, ECEL1, COL13A1, MMP23B, RBP1, TMEM98, NPIPA1, TGIF2, REC8, PCBP4, CLK1, MATCAP1, ZBTB46, PCDHB15, PRDM11,
HEPH, IL17RD, SLIT1, HOXD9, TIA1, BTNL2, GAS1, NKAIN3, ZSCAN1, SEPTIN6, KCNH2, ITGA9, RP11-524C21.1, TRIM45, PTK7, RSPO1, SAMD11, SYT1, FAIM2, RCBTB2, STOX2, ID3, JUND, KCNAB3, KLHL14,
NPW, ZNF521, HOXB5, KDM2B, PAX2, GTF2IRD2B, NYNRIN, DACT1, PRDX3P3, TSPOAP1, PTN, RP11-57G22.1, FNDC5, EFNB3, ARHGAP33, PLEKHG1, EDNRA, AC138969.4, ITM2C, OR7E28P, CEP95, RP11-129O7.2, PLEKHG4B, NEO1, UBE2E3,
KCNN1, CITED1, KIF26B, PHF14, TCEAL7, DTX3, AGTR2, RRP7BP, COL9A2, NAB2, COL2A1, TCEAL5, TCF7L1, CDH24, BAHCC1, ZNF827, SHC2, TCF12, SHD, SERPINH1, HOXA2, RBFOX2, ISLR, HIC1, RNF144A,
CACNB3, ZNF84, CROCC, IKZF4, NPIPP1, LRRC17, DGKK, FBLN7, UPF3A, AMPH, CYP27C1, SETBP1, OBP2A, MAGED2, FKBP7, LEF1, OLFML1, EPC1, GLI2, DDAH2, TRO, USP42, ZNF385C, BGLAP, LRRIQ1,
BRSK1, MMP26, DACH1, ZNF300P1, RAB34, CCDC8, CHRND, RP11-440D17.2, STMN1, HOXC9, C1orf198, IL1RAPL1, CNTN4, HIF3A, HOXA10, TRPM5, SCX, DAPL1, LUC7L3, SEPTIN5, GOLGA6L9, CH17-5A7.1, OR51A9P, SSBP4, TRDN,
ARHGEF40, SLC26A10P, AC108448.2, RECK, ZNF532, PDCD7, CCDC88A, CES5AP1, PLAGL1, DCAF5, PRTG, LDB2, NBPF14, AGER, EGFLAM, SNCAIP, ZNF618, CDON, TRABD2B, MAP2, ING1, ADAMTS7, MRPS21P7, TRA2A, EMID1

Transcription factor: MEIS1 (Meis homeobox 1)
